# ribonuclease MRP complex

Organism: Rattus norvegicus
Source: Gene Ontology annotations
Aspect: cellular component
Evidence codes: IBA biological aspect of ancestor; IEA electronic annotation; ISO sequence orthology; ISS sequence or structural similarity

A ribonucleoprotein complex that contains an RNA molecule of the snoRNA family, and cleaves the rRNA precursor as part of rRNA transcript processing. It also has other roles: In S. cerevisiae it is involved in cell cycle-regulated degradation of daughter cell-specific mRNAs, while in mammalian cells it also enters the mitochondria and processes RNAs to create RNA primers for DNA replication.

Genes annotated directly (12):
- Pop1 (POP1 ribonuclease P/MRP subunit): part of, IEA; IBA; ISO
- Pop4 (POP4 ribonuclease P/MRP subunit): part of, IEA; IBA; ISO
- Pop5 (POP5 ribonuclease P/MRP subunit): part of, IBA; IEA; ISO
- Pop7 (POP7 ribonuclease P/MRP subunit): part of, IEA; ISO
- Rmp24 (ribonuclease MRP subunit p24): part of, ISS; ISO
- Rmp64 (ribonuclease MRP subunit p64): part of, ISO
- RNase_MRP: part of, IEA
- Rpp14 (ribonuclease P/MRP subunit p14): part of, ISO
- Rpp25 (ribonuclease P/MRP subunit p25): part of, IBA; IEA; ISO
- Rpp30 (ribonuclease P/MRP subunit p30): part of, IEA; ISO
- Rpp38 (ribonuclease P/MRP subunit p38): part of, IEA; ISO
- Rpp40 (ribonuclease P/MRP subunit p40): part of, IBA; ISO

Identifier: GO:0000172
Synonyms: ribonuclease mitochondrial RNA processing complex; RNase MRP complex
Parent terms: is a sno(s)RNA-containing ribonucleoprotein complex; is a endoribonuclease complex
